# sea-blue histiocytosis

Organism: Rattus norvegicus
Source: Rat Genome Database disease ontology annotations
Evidence codes: ISO sequence orthology

A sphingolipidosis characterized by dysfunctional metabolism of sphingolipids.

Genes annotated directly (1):
- Apoe (apolipoprotein E): ISO from OMIM; ISO from ClinVar PMID:10432380; ISO from CTD PMID:11095479

Identifier: DOID:4423
Synonyms: sea-blue histiocyte disease; sea-blue histiocyte diseases; sea-blue histiocyte syndrome; sea-blue histiocytoses
Parent terms: is a sphingolipidosis; is a non-Langerhans-cell histiocytosis; is a Dyslipidemias
